Gene set: PMC8602306-41467 2021 26949 MOESM5 ESM.xlsx-Gtex-ATF7IP-Up-Tissue-Averaged-Unnamed 0
Species: Homo sapiens
Database: Enrichr library Rummagene signatures
Study: PMC8602306
Set type: gene sets mined from supplementary tables of open-access papers
Resource: https://rummagene.com/

Labelled up (181):
UTS2R, CRTAM, CXCL10, FTCD, FOXD2, DHRS2, TP63, H2BC13, H4C2, H4C15, SPATA31A1, P2RX3, MISP, SNURF, BIN2, GPRC5D, PRSS2, PRSS3, SH2D4B, TMEM119, MAGEA9B, KRTAP19-1, IQCM, MOV10L1, CT45A10,
CT45A5, DNMT3L, MAGEA9, SOSTDC1, MAGEA4, CLDN16, H4C8, CRH, SPATA31A3, CA6, DPEP3, IHO1, CEACAM20, PATE4, HTR7, NTMT2, ZCCHC18, CPB2, DMRTC2, CCDC184, DKK1, CGB1, SLFN12, H4C4, H1-2,
H4C3, TBX10, VTCN1, VWA3B, FAM50B, ADGRD1, TUBA3D, MLANA, CT45A3, LYNX1-SLURP2, SYCP2, SIGLECL1, UPK1B, SLC5A4, SLFN12L, MALRD1, CIB3, PRSS3P2, MGAM, MAGEB1, KRTAP8-1, C4B_2, ALOX15B, CPN2, ABCC9,
LCN9, H4C16, NXF3, H4C6, KRTAP11-1, CLEC4C, H4C9, MAGEB2, IBSP, C4A, CT45A6, KRTAP7-1, OR2B6, CT45A2, SNRPN, H2BC11, OASL, CPA2, CD200R1, CGB5, H4C12, PRSS1, ACSBG1, KRTAP4-1, C4B,
H4C14, DPPA5, GBP5, CT45A7, CT45A8, PSAPL1, NPY5R, MAGEA6, UBQLNL, MYO18B, CTCFL, FZD10, ZNF366, ITIH6, SPATA31E1, SPATA31A6, ZCCHC12, OTUD6A, DDX43, LHB, MAGEB4, CT45A9, DKK4, EOMES, MAGEA11,
COL28A1, TEX11, PNMA6E, HNF1B, CGB8, TEX19, MIXL1, NLRP4, ADGRE1, SPATA31A7, ORM2, CCR4, CT45A1, SPATA31C1, PGK2, CGB7, C1QTNF9, DNAH3, RNF212, KRT222, UGT2A1, H4C5, IRGM, H4C13, H2BC5,
ORM1, LYNX1, CD200R1L, PNMA6F, CHI3L1, C1QTNF9B, CGB2, PIWIL1, TUBA3C, SLC36A2, MAGEA10, SLCO2B1, SPATA31A5, H4C11, HTR1F, SLCO1C1, MAGEA3, SPATA31C2, TYRP1, TEX13B, CGB3, SIGLEC24P, CSTL1, CGREF1, OOEP,
FOXQ1, SIGLEC1, H4C1, MAGEA8, MEOX2, IL21R
